CHiP NANOG-18692474
Mus musculus, Enrichr library ESCAPE

Study: PMID:18692474
Set type: gene sets from embryonic stem cell studies: binding targets, perturbation responses, interactions and screen hits
Resource: http://www.maayanlab.net/ESCAPE/

Genes (3048):
0610025P10RIK, 1700001O22Rik, 1700030J22Rik, 1700030K09Rik, 1700109H08Rik, 2410004B18Rik, 2410137M14Rik, 2510009E07Rik, 2510039O18Rik, 2810408A11Rik, 3110048E14RIK, 40243, 40422, 40423, 40429, 4831426I19RIK, 4921524J17Rik, 4930453N24Rik, 4930474N05Rik, 4930503B20Rik, 4930519F16Rik, 4931406H21Rik, 6430706D22Rik, 9130023F12RIK, 9530068E07Rik,
A4galt, A630054L15RIK, A730055C05RIK, AA536743, AA986860, Aanat, Aars2, Aasdh, Abca6, Abca8b, Abcc12, Abcc4, Dcc, Abcd3, Abcd4, Abcg1, Abcg2, Abhd11, Abhd2, Abl1, Ablim1, Abtb3, Acap1, Acbd4, Accsl,
Acd, Ackr3, Ackr4, Ackr5, Acly, Acot1, Acot13, Acot3, Acp5, Acp6, Acp7, Acsbg2, Acsbg3, Actc1, Actl6a, Actn1, Actn4, Actr1b, Actr3b, Actrt2, Acvr1, Acvr1b, Acvr2a, Acyp1, Adam17,
Adam19, Adam23, Adam9, Adamtsl4, Adap1, Adgra2, Adgre5, Adgrg5, Adh7, Adipor1, Adipor2, Adissp, Adk, Adnp, Adpgk, Adra1a, Adra1b, Adrb3, ADSS, Aebp2, AF397014, Afdn, Aff1, Agap3, Agbl4,
Ager, Agk, Ago1, Agpat2, Agpat4, Agtrap, Ahcy, Ahcyl2, Ahnak, AI314180, AI450540, AI481105, AI595406, AI646023, AI841794, AI846148, Prg3, Aire, AK122525, Ak2, Akap1, Akap12, Akap19, Akirin2, Aldh1a2,
Aldh2, Aldh3a1, Alg13, Alg8, Alkbh7, Alkbh8, Alpk3, Alpl, Amacr, Amd1, Amd2, Ammecr1l, Amotl2, Ampd2, Amt, Ang2, Angptl1, Ankdd1b, Ankfy1, Ankle2, Ankrd1, Ankrd10, Ankrd11, Ankrd17, Ankrd34a,
Ankrd35, Ankrd40, Ankrd44, Ankrd48, Ankrd52, Ankrd54, Ankrd55, Ankrd6, Anln, Anp32a, Anxa11, Ap1s3, Ap2m1, Ap3b1, Ap3b2, Ap3m1, Ap3m2, Apba2, Apbb1, Aph1a, Aplnr, Apoa2, Apobec1, Apobec2, Apobec3,
Apoc1, Apoe, Appbp2, Aqp11, Aqp3, Aqp9, Aqr, Arcn1, Arfgap3, Arfgef3, Arhgap12, Arhgap17, Arhgap10, Arhgap21, Arhgap28, Arhgap32, Arhgap8, Arhgef10, Arhgef10l, Arhgef18, Arhgef26, Arid2, Arid3b, Arid4b, Arid5b, Arih2,
Ark2n, Arl14epl, Arl15, Arl6, Arl6ip5, Armc10, Armcx1, Arnt, Arrdc5, Arsa, Arvcf, Asb4, Ascc2, Ascl1, Asic4, Asns, Aspa, Asxl1, Atcay, Atf1, Atf3, Atf6, Atf7, Atg10, Atg101,
Atg13, Atg14, Atg4c, Atl1, Atl2, Atoh1, Atp10a, Atp11a, Atp11b, Atp1a1, Atp1b1, Atp1b2, Atp1b3, Atp2b2, Atp5mc2, Atp5pd, Atp6v0b, Atp6v1g3, Atp8a1, Atp8b2, Atpaf2, Atxn2, Atxn7l1, AU020772, AU023871,
AU024582, Aurka, Aurkc, AV340375, Aven, Avpi1, AW049765, AW049829, AW548124, AW822216, Awat2, AY053573, Aym1, B3GNT1, B3gnt7, B4galnt3, B4galt1, B4galt6, Bace1, Bach1, Bach2, Bag1, Bahcc1, Bahd1, Baiap2,
Baiap2l1, Baiap2l2, Banf1, Barhl1, Basp1, Baz2a, Baz2b, BC004728, BC006779, BC006909, BC010787, BC011209, BC012278, BC013476, BC013481, BC013672, BC016495, BC017133, BC019537, BC021367, BC023744, BC024479, BC025462, BC027663, BC028528,
BC030477, BC031853, BC033915, BC035537, BC037393, BC038822, BC039632, BC048403, BC048507, BC048679, BC051628, BC052040, BC055107, BC055324, BC057022, BC057371, BC061039, BC065085, BC065112, BC066107, BC087945, Bcar3, Bcas3, Bcat1, Bcat2,
Bcl11a, Bcl2l14, Bcl3, Becn1, Bhlha15, Bhlhe40, Bicdl1, Bicra, Birc6, Blnk, Bmal1, Bmerb1, Bmf, Bmi1, Bmp4, Bmpr1b, Bmx, Bod1l, Bora, Bphl, Bpnt1, Brca1, Brd4, Brinp3, Brk1,
Brms1, Brpf3, Bst1, Bst2, Btbd9, Btn2a2, Btnl1, Btrc, Bub1, Bub3, Lpar1, Bzw1, C130023O10Rik, C1qtnf9, C230071H18RIK, C2cd5, C77370, C79267, C85492, Ca11, Ca13, Ca14, Cables2, Cabp4, Cachd1,
Cacna1i, Cacna2d1, Cacybp, Cadm3, Calca, Calcoco2, Cald1, Calhm1, Calm1, Calm2, Caln1, Calr3, Caly, Camk1g, Camk2b, Camkk2, Capns1, Caprin1, Capzb, Carnmt1, Casd1, Casp3, Casq2, Cast, Casz1,
Cbx1, Cbx5, Cbx7, Ccbe1, Ccdc12, Ccdc121, Ccdc124, Ccdc14, Ccdc141, Ccdc158, Ccdc159, Ccdc160, Ccdc162, Ccdc171, Ccdc187, Ccdc202, Ccdc30, Ccdc38, Ccdc60, Ccdc77, Ccdc7b, Ccdc92b, Cckar, Ccl25, Ccn1,
Ccn2, Ccnc, Ccnd3, Ccne1, Ccne2, Ccnjl, Ccnyl1, Ccp110, Ccr6, Ccr7, Cct8, Cd14, Cd2, Cd200r1, Cd24a, Cd38, Cd4, Cd47, Cd59a, Cd6, Cd8b1, Cd9, Cdc123, Cdc14b, Cdc23,
Cdc42ep3, Cdc42ep4, Cdca3, Cdca7l, Cdh1, Cdh10, Cdh13, Cdh3, Cdh5, Cdh6, Cdhr1, Cdk1, Cdk12, Cdk14, Cdk17, Cdk2ap1, Cdk5, Cdkl4, Cdkn1b, Cdpf1, Cds1, Cdsn, Cdv3, Cdx1, Cdx2,
Cdx4, Cdyl, Ceacam18, Celf1, Cemip2, Cenpa, Cenpi, Cenpm, Cep112, Cep55, Cep70, Cept1, Cerkl, Cfap206, Cfap263, Cfap299, Cfh, Cflar, Cfp, Cga, Cgnl1, Chchd10, Chchd2, Chchd2l2, Chd2,
Chd7, Chd9, Chek2, Chfr, Chml, Chmp1b, Chmp5, Chn2, Chpt1, Chst10, Chst15, Chst8, Chsy1, Chtop, Cic, Cidea, Cimap1a, Cipc, Ckap2, Ckap2l, Ckb, Clcc1, Clcn3, Clcn6, Cldn2,
Cldn23, Cldn3, Cldn4, Clec12a, Clec2h, Clec4e, Clk1, Clk4, Clmb, Cln5, Cln6, Clpb, Clpp, Clps, Clrn1, Cltb, Clybl, Cma2, Cmas, Cmklr2, Cnga3, Cnn3, Cnnm2, Cnot10, Cnot11,
Cnst, Coa4, Coasy, Cobl, Cog8, Coil, Col9a2, Commd3, Commd4, Commd7, Cops5, Copz2, Coq10a, Coq2, Coq5, Coq8b, Coro1b, Coro2b, Coro6, Cox20, Cox4i1, Cox5a, Cox6b2, Cox7a1, Cox7b,
Cpa2, Cped1, Cplx1, Cpne2, Cpsf4l, Crb3, Creb3l2, Creld1, Cripto, Crisp2, Crispld1, Crk, Crkl, Crlf1, Crtac1, Crtap, Crygc, Crygd, Cryzl1, Cs, Csn1s2a, Csn3, Csnk1e, Csnk2a1, Csnk2a2,
Cspg5, Cspp1, Csrnp1, Csrnp3, Csrp1, Cst3, Cstf1, Cstf2t, Cstf3, Ctbp2, Gip, Ctdsp1, Ctdsp2, Cth, Ctnnal1, Ctsf, Cuedc1, Cuedc2, Cul2, Cutal, Cxcl3, Cxcr4, Cxxc4, Cyb561, Cyb5rl, Cyp11a1,
Cyp1b1, Cyp2c67, Cyp4f13, Cyp51, Cysltr1, Cd300ld3, D030056L22Rik, D130043K22Rik, D14ERTD581E, D16Ertd472e, D630039A03Rik, Dab2ip, Dact2, Dapk1, Dapp1, Dbf4, Dbil5, Dbp, Dbt, Dcaf1, Dcdc2a, Dclre1a, Dctn2, Dcun1d3, Ddc,
Ddit4, Ddit4l, Ddr1, Ddr2, Ddx17, Ddx54, Defb1, Defb11, Defb41, Defb46, Defb48, Dek, Dema1, Dennd2c, Deptor, Det1, Dgcr2, Dgke, Dgkh, Dgkq, Dhdh, Dhrs3, Dhrs7b, Hrh2, Dhx32,
Dhx35, Diaph1, Dido1, Dip2b, Dipk1c, Dixdc1, Dkk1, Dlc1, Dlg1, Dlgap2, Dlgap3, Dll1, Dll4, Dmac2l, Crp, Dmd, Dmkn, Dmtf1, Dmtn, Dmxl1, Dnaaf3, Dnah14, Dnai4, Dnajb6, Dnajb8,
Dnajc7, Dnase1, Dnase2a, Dnd1, Dnmt3a, Dnmt3b, Dnmt3l, Dock3, Dock5, Dock8, Dpagt1, Dpep3, Dph2, Dpp4, Dpp6, Dppa2, Dppa3, Dppa4, Dppa5a, Dpysl4, Dram1, Dram2, Drc5, Drc8, Dscam,
Dst, Dstn, Dstyk, Dtna, Dtwd2, Dusp1, Dusp12, Dusp14, Dusp6, Dync1li1, Dynlt4, Dyrk3, E2f2, E330018D03RIK, Ear14, Ear4, Ebf2, Ebf4, Edn1, Eea1, Eed, Eef1a1, Eef2k, Eef2kmt, Efhb,
Efnb2, Efnb3, EG545391, Egf, Egln3, Ehbp1l1, Ehf, Ehmt1, Ehmt2, Ei24, Eid3, Eif1, Eif1ad, Eif1ad7, Eif2ak3, Eif2d, Eif2s2, Eif3l, Eif4a2, Eif4b, Eif4e1b, Eif4ebp1, Eif4g3, Elavl2, Elavl4,
Ell2, Elmo1, Eloc, Elovl6, Elovl7, Emb, Emc8, Eml6, Enah, Enc1, Engase, Enkd1, Eno1, Enoph1, Enox1, Enpp3, Enpp6, Entpd1, Eomes, Epas1, Hlf, Epb41, Epb41l1, Epb41l2, Epb41l3, Epb41l4a,
Epc1, Epc2, Epha1, Epha2, Ephb3, Ephx2, Ephx3, Epn2, Epop, Eps15, Eral1, Eras, Ercc6l2, Erlin1, Erp44, Esam, Esrp1, Esrp2, Erf, Etnk2, Etv1, Etv2, Etv4, Etv5, Etv6,
Evx1, Evx2, Exosc2, Exosc6, Ext1, Eya1, Ezh1, F10, F11r, F13b, F2rl1, Fabp3, Fabp9, Fads2, Faf2, Fam110b, Fam135a, Fam135b, Fam13c, Fam162a, Fam168a, Fam25a, Fam3b, Fam3c, Fam3d,
Fam53b, Fam89b, Fam91a1, Fam98a, Fancc, Fancd2os, Fbf1, Fbln1, Fbp1, Fbxl13, Fbxl5, Fbxl6, Fbxo15, Fbxo17, Fbxo22, Fbxo27, Fbxo28, Fbxo31, Fbxo32, Fbxo9, Fbxw10, Fbxw11, Fcho2, Fdft1, Fen1,
Fez2, Fezf2, Fgd1, Fgd4, Fgf1, Fgf10, Fgf15, Fgf17, Fgf21, Fgf4, Fgf5, Fgf6, Fgf8, Fgfbp1, Fgfr1, Fgfr2, Fgr, Fhit, Fignl1, Fimp1, Fkbp4, Fkbp5, Flacc1, Flcn, Flrt3,
Flt1, Flywch2, Fmn1, Fmnl1, Fn1, Fnbp1, Fndc1, Fndc3b, Fndc7, Folr2, Foxa2, Foxb1, Foxd1, Foxd4, Foxp1, Foxp4, Foxr2, Fpr3, Frat2, Frem2, Frmd4b, Frmd5, Frrs1, Frs2, Fryl,
Fscn1, Fsd1l, Ftdc2, Ftl1, Ftl2-ps, Fubp3, Fundc1, Fut1, Fut2b, Fut9, Fzd10, Fzd2, Fzd5, Fzd7, Fzd8, G0s2, G2e3, G3bp2, G6pc2, Gabrp, Gad1, Gad2, Gadd45a, Gadd45g, Gal3st1,
Galnt1, Galnt16, Gan, Gapdh, Garnl3, Gas1, Gata3, Gatd1, Gbe1, Gbf1, Gbp2b, Gbp4, Gbp5, Gbp8, Gbx2, Gchfr, Gclc, Gcnt2, Rgs16, Gdf3, Gemin4, Gemin7, Get4, Gfi1b, Gfod1,
Gfra3, Ggps1, Ggt7, Ghrh, Gid4, Gid8, Gimap9, Gipc3, Gja1, Gjb3, Gjb4, Gjb5, Gjc1, Glb1, Gli2, Glod5, Glra2, Glrp1, Glrx, Glrx2, Gls2, Glt1d1, Glud1, Glul, Gm1587,
Gm1968, Gm4861, Gm525, Gm6999, Gm867, Gm973, Gmeb1, Gmnc, Gmppa, Gna13, Gna14, Gnai2, Gnas, Gnat1, Gnat2, Gnl1, Gnpnat1, Gnrh1, Golga7, Golph3, Gpa33, Gpat4, Gpatch1, Gpbp1, Gpc4,
Gpc6, Gpd2, Gpn1, Gpr152, Gpr153, Gpr157, Gpr161, Gpr179, Gpr19, Gpr21, Gpr37l1, Gpr4, Gpr6, Gpr83, Gpr84, Gpr87, Gprc5a, Gprc5b, Gps1, Gpt2, Gpx1, Gpx4, Gramd1a, Gramd2b, Grap2,
Grb2, Grep1, Grhl2, Grhl3, Grik3, Grk2, Grk3, Grm4, Grsf1, Grtp1, Gsdme, Gse1, Gsg1, Gsn, Gsta2, Gsta3, Gsta4, Gstp1, Gstp2, Gstt2, Gsx1, Gsx2, Gtf2a1, Gtf2b, Gtf2ird2,
Gtpbp4, Gtpbp6, Gtse1, Guca2a, Gucy1b2, Gsr, Gzf1, H13, H1f1, H1f2, H1f5, H2-Ea, H2ac15, H2ac22, H2ac4, H2al2a, H2ax, H2bc14, H2bc15, H2bc22, H2bc3, H2bc6, H3c1, H3c11, H3c2,
H3c3, H4c1, H4c11, H4c12, H4c2, H4c4, Harbi1, Has1, Has3, Hat1, Havcr1, Hax1, Hbs1l, Hck, Hdac1, Hdac4, Hdac6, Hdac7, Hdgf, Hdlbp, Hectd2, Heg1, Helb, Hells, Herc4,
Hes1, Hes3, Hesx1, Hexa, Hexb, Hexim1, Hhat, Hhip, Hibadh, Hic2, Hikeshi, Hinfp, Hint1, Hip1r, Hivep3, Hk1, Hk3, Hmces, Hmg20b, Hmgb1, Hmgb3, Hmgcr, Hmgn5, Hmgxb4, Hmmr,
Hmx2, Hnrnpdl, Hnrnpr, Hnrnpu, Hook2, Hoxa1, Hoxb1, Hoxb13, Hoxb2, Hoxb3, Hoxb6, Hoxb7, Hoxc13, Hoxd11, Hoxd12, Hoxd13, Hoxd3, Hps3, Hs3st3b1, Hs6st1, Hs6st2, Hsd11b1, Hsd17b11, Hsd17b14, Hsdl2,
Hsf2, Hsh2d, Hsp90aa1, Hspa2, Htr1d, Htr3b, Htr7, Huwe1, Hvcn1, Hyal1, Hyal2, Hyal3, Iapp, Iars2, Ice2, Icmt, Id1, Id2, Idh2, Idh3b, Ido2, Idua, Ier2, Ier5l, Ifit1,
Ifitm1, Ifitm2, Ifitm5, Ifitm6, Ifitm7, Ifnar1, Ifrd2, Ift70a1, Igf1, Igf2, Igf2bp2, Igfbp2, Ikzf1, Il17d, Il17rd, Il2, Il20ra, Il23a, Il2rg, Il6st, Immt, Ina, Inha, Ino80, Inpp5d,
Inppl1, Rif1, Invs, Ipo5, Iqck, Iqgap1, Ireb2, Irf1, Irf2bpl, Irgm2, Irx2, Irx4, Irx5, Isg15, Isg20, Ist1, Isx, Itga1, Itga6, Itga9, Itgav, Itgb3, Itgb5, Itgb6, Itgb8,
Itk, Itpk1, Itpkc, Itpr1, Itprid1, Itsn1, Izumo1, Jade1, Jag1, Jak3, Jam2, Jam3, Jaml, Jarid2, Jkamp, Kank2, Kank3, Kank4, Kat2b, Kat7, Kazn, Kbtbd2, Kbtbd8, Kcmf1, Kcna2,
Kcna7, Kcng3, Kcng4, Kcnip2, Kcnip4, Kcnj16, Kcnj6, Kcnj8, Kcnj9, Kcnk1, Kcnk5, Kcnmb2, Kcnn1, Kcnq2, Kcnrg, Kctd15, Kctd2, Kctd3, Kctd4, Kctd6, Kdm2b, Kdm3a, Kdm3b, Kdm4a, Kdm4b,
Kdm4c, Kdm8, Khdc3, Khdrbs3, Khsrp, Kif11, Kif13b, Kif18a, Kif21a, Kif3a, Kif5a, Kifc1, Kifc3, Kirrel1, Kirrel2, Kirrel3, Kit, Kitl, Klf12, Klf2, Klf3, Klf9, Klhdc7a, Klhdc8a, Klhl12,
Klhl13, Klhl2, Klhl34, Klhl5, Klk15, Klk1b27, Mafa, Kmt2b, Kmt2c, Kncn, Kng2, Knop1, Kpnb1, Krt1, Krt12, Krt17, Krt42, Krt8, Krt84, Krt85, Krt9, Krtap5-5, Krtdap, Ksr1, Kti12,
L1td1, L2hgdh, L3hypdh, Lactb2, Lag3, Lama1, Lama5, Lamc2, Lamc3, Lap3, Laptm4b, Larp7, Lasp1, Lats2, Lce1d, Lcor, Ldb1, Ldha, Ldhal6b, Ldhb, Ldhc, Ldhd, Ldlrad3, Ldlrad4, Lef1,
Lefty1, Lefty2, Lekr1, Lemd1, Leng9, Letmd1, Lfng, Lgals9, Lgi1, Lgr4, Lhfpl2, Lhfpl5, Lhpp, Lhx3, Lima1, Lin28a, Liph, Lix1, Llgl2, Lmbrd1, Lmbrd2, Lmo3, Lmo4, Lmx1b, LOC100039945,
LOC100039968, LOC195531, LOC217066, LOC329575, LOC433182, LOC433801, LOC434197, LOC434280, LOC434436, LOC547127, LOC620631, LOC620807, LOC630579, LOC634428, LOC664987, Lonp1, Lonrf1, Lonrf2, Loxl4, Lpar4, Lpar6, Lpp, Lrat, Lrch4, Lrif1,
Lrig1, Lrig3, Lrp2, Lrp6, Lrpap1, Lrr1, Lrrc15, Lrrc2, Lrrc28, Lrrc34, Lrrc36, Lrrc37, Lrrc41, Lrrc9, Lrriq4, Lrrn2, Lrrn4, Lrrtm3, Lsm10, Lsm2, Lta, Ltb, Ltbp1, Ltc4s, Luc7l3,
Lurap1l, Luzp1, Ly6e, Ly6g6c, Ly6g6d, Ly6g6e, Ly6h, Ly75, Ly96, Lyg2, Lypla1, Lyrm1, Lyrm7, Lysmd1, Lysmd3, Lzts2, M1ap, M6pr, Maco1, Macroh2a1, Mad1l1, Mafb, Magoh, Magt1, Mak16,
Maml1, Man2a1, Manea, Map10, Map1lc3b, Map3k3, Map3k5, Map3k7, Gck, Map4k3, Map4k4, Map6, Map7, Map7d1, Mapk1ip1, Mapk4, Mapkap1, Ebf3, Mark4, Mas1, Matn3, Mavs, Max, Mb, Mb21d2,
Mbnl2, Mboat2, Mbtd1, Mbtps1, Mbtps2, Mc1r, Mc5r, Mcam, Mcf2, Mcf2l, Mcidas, Mcl1, Mctp2, Mcts1, Mdfi, Mdfic, Mdga1, Mdm2, Mdm4, Mecp2, Med12, Med14, Med17, Med26, Med27,
Mef2c, Mef2d, Megf11, Megf9, Meis1, Memo1, Mesd, Mettl15, Mettl17, Mettl18, Mettl27, Mettl9, Mex3a, Mfap1a, Mfap1b, Mfap5, Mfsd12, Mfsd6, Mgat3, Mgat4a, Mgat4b, Mgat4c, Mgat4d, Mgat4f, Mgat5b,
MGC117846, MGC99845, Mgme1, Mia, Mib2, Mical1, Mix23, Mknk1, Mkrn1, Mlec, Mlh3, Mllt10, Mllt6, Mlx, Mlxip, Mmp11, Mme, Mmp20, Mmp25, Mn1, Moap1, Mob3c, Mob4, Mobp, Mocos, Mog,
Mogat1, Morc1, Morc2b, Morc3, Mov10, Mpdu1, Mphosph8, Mpi, Mplkip, Mpnd, Mras, Mreg, Mrfap1, MRG1, Mrgpre, Mrm2, Mrpl37, Mrpl38, Mrpl4, Mrpl51, Mrps10, Mrps12, Mrps23, Mrps24, Mrps31,
Mrtfa, Mrtfb, Ms4a10, Ms4a5, Msantd3, Msgn1, Msh2, Msh6, Msl1, Msln, Msmb, Msx1, Msx2, Mt1, Mt2, Mta2, Mta3, Mtcl1, Mtf2, Mthfd1, Mthfd1l, Mthfr, Mtm1, Mtmr12, Mtmr3,
Mtrf1l, Mtrr, Mtss1, Mtus1, Muc4, Mup4, Mvb12a, Mvb12b, Mxd3, Mybl1, Mybl2, Mycl, Mycn, Myh9, Myl12a, Myl12b, Mylpf, Myo18a, Myo3b, Myo5a, Myo7a, Myoz3, Myt1, Mzf1, Mzt1,
N4bp2, Naa35, NAME, Nampt, Nanog, Nanos3, Nanp, Naprt, NAT6, Nat8, Nat8f1, Nav1, Nav2, Nbr1, Ncam1, Ncapd2, Nceh1, Ncf2, Nck2, Ncoa4, Ncoa5, Ncor1, Ncor2, Ndc1, Nde1,
Drg1, Ndrg4, Ndst1, Ndufaf4, Ndufaf6, Ndufb4, Ndufv1, Ndufv2, Nectin1, Nectin2, Nectin3, Nedd4, Nedd4l, Nefl, Nell1, Nes, Neurl1a, Neurod1, Neurod2, Neurog1, Neurog2, Neurog3, Nf2, Nfam1, Nfasc,
Nfat5, Nfatc2ip, Nrf1, Nfe2l1, Nfe2l2, Nfib, Nfkbia, Nhlrc2, Nhsl1, Nhsl3, Niban1, Nicn1, Nid2, Ninj1, Nip7, Nipsnap2, Nit2, Nkain3, Nkain4, Nkiras2, Nkx1-2, Nkx2-2, Nkx2-9, Nkx3-2, Nkx6-2, Nlgn3,
Nlrc3, Nme1, Nnmt, Noazfp, Noct, Nod1, Nodal, Myc, Nol9, Nolc1, Notch1, Notch4, Notum, Npc1, Npepps, Nphs1, Npm3, Npy, Nqo1, Nr0b1, Nr1i3, Nr2e1, Tec, Nr5a2, Nr6a1,
Nrp2, Nrsn1, Nsd2, Nsf, Nsl1, Nsmaf, Nt5dc3, Nt5e, Ntmt1, Ntn1, Ntn3, Ntrk2, Nubpl, Nucks1, Nudcd2, Nudt1, Nudt13, Nudt21, Nudt3, Nudt5, Nufip2, Nup153, Nup42, Nutm1, Nutm2,
Nxph1, Nxt1, Oas1a, Oas1d, Oas1g, Oas2, Oasl2, Oaz2, Ociad2, Odad4, Oga, Ogfod1, Ogt, Olfml2a, OLFR13, Olig2, Onecut1, Ooep, Opa3, Opn3, Or10ad1c, Or10ak16, Or10g6, Or10v5, Or13p4,
Or13p5, Or14a256, Or1j11, Id3, Or2a51, Or2a52, Or2ag16, Or2b11, Or2c1, Or2h2, Or2i1, Or4d10, Or4k15b, Or52m1, Or5d36, Or5i1, Or5p78, Or5p79, Or5p81, Or5v1b, Or6c216, Or7a41, Or7e177, Or8b3, Or8b49,
Or8b56, Or8d2, Or8d2b, Or8g19, Or8k27, Or8u8, Or8u9, Os9, Osbp2, Osbpl1a, Osbpl3, Osbpl6, Oser1, Osr2, Ost4, Ostf1, Otop1, OTTMUSG00000002177, OTTMUSG00000010657, OTTMUSG00000010673, OTTMUSG00000015529, OTTMUSG00000015762, OTTMUSG00000016703, Otud4, Otud7a,
Otx2, Ovol2, Oxr1, P2rx3, P3h3, P4ha3, Pacs1, Padi4, Pafah1b1, Paip2, Pak4, Pakap, Palmd, Pals2, Pam, Pam16, Pan2, Pard6a, Parp1, Parp16, Parp9, Parvb, Patj, Patz1, Pax6,
Pbk, Pbx1, Pcbd2, Pccb, Pcdhga10, Pcdhga11, Pcdhga12, Pcdhga8, Pcdhga9, Pcdhgb5, Pcdhgb7, Pcdhgc3, Pcdhgc4, Pcdhgc5, Pcf11, Pcgf6, Pcmtd1, Pcnt, Pcsk1n, Pctp, Pcyt1b, Pdcd1lg2, Pdcd7, Pdcl2, Pde1a,
Pde1b, Pde4a, Pde4dip, Pde7a, Pde8b, Pdgfa, Pdgfc, Pdgfra, Pdgfrl, Pdha1, Pdia6, Pdk1, Pdlim1, Pdlim3, Pdpk1, Pdpn, Pdss1, Pdyn, Pdzd4, Pdzd7, Pdzk1, Pecam1, Pef1, Peg10, Peli3,
Pepf, Per3, Pf4, Pfdn1, Pfkp, Pgap6, Pgd, Pgghg, Ggt1, Pgls, Pglyrp3, Phactr1, Phactr3, Phaf1, Phc1, Phf11d, Phf13, Phf20, Phf3, Phf8l, Phip, Phox2b, Phtf2, Phxr5, Pif1,
Pik3c2b, Pik3cd, Pik3ip1, Pik3r5, Pim1, Pim2, Pink1, Pip4k2c, Pip4p1, Pip5k1c, Pipox, Pir, Pirt, Pitpnc1, Pitpnm3, Pitx2, Pkd2l2, Pkia, Pkmyt1, Pknox1, Pknox2, Pla2g10, Pla2g1b, Pla2g4e, Platr26,
Plbd1, Plcb3, Plcd3, Plce1, Plcg2, Plcxd1, Plek2, Plekha1, Plekha2, Plekha4, Plekha7, Plekhf2, Plekhg3, Plekhg4, Plekhm1, Plin3, Plk3, Plod1, Plp1, Plpp1, Plpp3, Plscr1, Pltp, Plxna2, Pmaip1,
Pml, Pmpcb, Pnp, Pnpla3, Podxl, Poglut3, Pole, Rpa2, Polr1f, Polr2e, Polr2m, Polr3gl, Pomp, Popdc3, Porcn, Pot1b, Pou2f1, Pou2f3, Pou4f3, Pou5f1, Pp2d1, Ppdpf, Ppef2, Pphln1, Ppia,
Ppic, Ppif, Ppih, Ppip5k2, Ppm1e, Ppm1k, Ppp1r14a, Ppp1r14b, Ppp1r14d, Ppp1r15a, Ppp1r15b, Ppp1r1a, Ppp1r26, Ppp1r9a, Ppp1r9b, Ppp2r2b, Ppp2r2d, Ppp3ca, Ppp3r1, Ppp6r3, Ppt1, Pptc7, Prag1, Pramel6, Prap1,
Prdm10, Prdm14, Prdx1, Prdx4, Prdx6, Prelid1, Prep, Mbp, Prkaa2, Prkag1, Prkar2a, Prkci, Pkd2, Prkg2, Rax, Prmt3, Prmt8, Prom1, Prpf19, Prpf39, Prps1, Prr11, Prr13, Prr3, Prrc2b,
Prrg4, Prrt3, Prss23, Prss3b, Prss48, Prss8, Prtg, Psd3, Psen2, Psmd5, Psmd7, Psors1c2, Pspn, Ptch1, Ptger2, Ptges3, Ptgfrn, Ptgis, Ptgs1, Pth1r, Ptms, Ptpn13, Ptpn18, Ptpn2, Ptpn22,
Ptpre, Ptprg, Ptprs, Ptprt, Ptprz1, Pum1, Pvr, Pxdn, Pxmp2, Pmp22, Qrfpr, Qrich1, Qtman, RAB1, Rab12, Rab15, Rab20, Rab24, Rab38, Rab3ip, Rab4a, Rab4b, Rab5b, Rab5c, Rab8b, Rabgap1l,
Rabgef1, Rabif, Rac1, Rac2, Rad21, Rad51d, Radil, Raet1a, Raf1, Rai1, Rai14, Ralb, Ralbp1, Ralgds, Ralgps2, Raly, Ranbp1, Rap1b, Rap2a, Rapgef2, Rapgef5, Rapgefl1, Rarg, Rasgrp1, Rasip1,
Rasl10b, Rasl11b, Rassf3, Rb1, Rbbp5, Rbbp7, Rbfox1, Rbfox2, Rbm14, Rbm4, Rbm41, Rbms2, Rbmxl2, Rbpj, Rbpms2, Rcn1, Rcan1, Rcc1l, Rcc2, Rcor2, Rdh7, Rdx, Recql5, Reep3, Reg3g, Ren1,
Ren2, Rep15, Rere, Rerg, Resf1, Rest, Rev3l, Rexo2, Rfc5, Rffl, Rfng, Rfx1, Rfx2, Rfx4, Rfx5, Rgma, Rgmb, Rgs12, Rgs6, Rhbdd2, Rhd, Rhoa, Rhob, Rhof, Rhou,
Rhpn2, Ric8b, Rigi, Rimklb, Rin1, Rassf4, Ripply1, Rita1, Rlim, Rmnd5b, Rnase11, Rnase12, Rnase9, Rnaseh2b, Rnd3, Rnf10, Rnf125, Rnf13, Rnf135, Rnf138, Rnf220, Rnf225, Rnf32, Snurf, Ro60,
Robo1, Ror1, Rp2, RP23-297J14.5, Rpap1, Rpe, Rpf2, Rpl21, Rpl23, Rpl37a, Rpp21, Rpp25, Rprm, Rps10, Rps13, Rps14, Rps19, Rps21, Rps23, Rps23rg1, Rps26, Rps29, Rps3a1, Rps6ka5, Rps8,
Rragd, Rreb1, Rrn3, Rtca, Rtn3, Rtn4, Rtp4, Rttn, Runx1t1, Rusc2, Rxfp3, Rxfp4, Rxra, Rxrg, Rybp, S100a1, S100a10, S100a13, S100g, Saa1, Saa4, Sack1d, Sacs, Sall1, Sall3,
Sall4, Samd4b, Samm50, Samt3, Sap30, Sap30bp, Sars1, Sars2, Sash1, Sash3, Sat1, Satb1, Saxo6, Sbk1, Sbsn, Scaf4, Scamp2, Scamp5, Scarb2, Scd1, Scd2, Scgb1a1, Scgb3a1, Scgn, Schip1,
Scml2, Scn1a, Scn2b, Scn5a, Scnm1, Scrt1, Scube2, Scyl1, Sdc2, Sdc4, Sdcbp2, Sdf2, Sdhb, Sdhc, Sdr9c7, Tdh, Sec14l1, Sec24b, Sec61g, Selenot, Sema3e, Sema3f, Sema4b, Sema5b, Sema6a,
Sema6c, Senp1, Senp2, Sepsecs, Serinc5, Serpina3h, Serpinb1a, Serpinb1b, Spic, Serpinb6c, Sertad2, Sertad4, Sesn2, Set, Setd1b, Setx, Sez6, Sf3b1, Sf3b5, Sfmbt1, Sfn, Sfrp1, Sfrp4, Sftpd, Sfxn1, Sgcd,
Sgce, Sgk1, Sgms1, Sgms2, Sgo2a, Spp1, Sh2d4b, Sh3bgrl3, Sh3gl2, Sh3kbp1, Sh3rf1, Sh3rf2, Shc4, She, Shf, Shld2, Shoc2, Shroom3, Siah1a, Siglecf, Sike1, Sin3a, Sinhcaf, Sirpa, Sirt1,
Six3, Ska2, Skap2, Skida1, Skil, Skp1, Skp2, Slc10a5, Slc12a2, Slc12a4, Slc12a6, Slc12a7, Slc12a9, Slc13a2, Slc14a2, Slc15a1, Slc15a3, Slc15a4, Slc16a2, Slc1a3, Slc22a23, Slc25a1, Slc25a13, Slc25a20, Slc25a23,
Slc25a26, Slc25a36, Slc25a4, Slc25a40, Slc25a41, Slc25a53, Slc26a1, Slc27a2, Slc27a3, Slc29a1, Slc2a1, Slc2a3, Slc30a1, Slc30a2, Slc30a3, Slc35f2, Slc37a1, Slc37a2, Slc38a10, Slc38a4, Slc39a14, Slc39a2, Slc3a2, Slc41a2, Slc43a1,
Slc44a1, Slc44a3, Slc44a4, Slc45a1, Slc45a4, Slc4a2, Rft1, Slc52a2, Slc5a1, Slc5a11, Slc6a1, Slc6a15, Slc6a6, Slc72a1, Slc7a12, Slc7a3, Slc7a7, Slc9a2, Slc9a8, Slc9a9, Slco2a1, Slco4a1, Slco4c1, Slco5a1, Slfn9, Slit2,
Slmap, Slx4, Smad7, Smap2, Smarca2, Smarcad1, Smarcal1, Smarcc2, Smcr8, Smg1, Smg7, Smim8, Smpd1, Smpdl3b, Smr3a, Sms, Smtnl1, Smyd2, Smyd3, Snai1, Snai3, Snapc3, Snrnp70, Snrpa, Snrpn,
Snx10, Snx11, Snx13, Snx16, Snx18, Snx5, Socs2, Socs3, Socs7, Sod2, Son, Sorbs1, Sox11, Sox13, Sox15, Sox2, Sox21, Sox4, Sox7, Sp1, Sp3, Sp9, Spaca5, Spaca7, Spag6,
Sparcl1, Spata3, Spats1, Spats2l, Spc24, Spdef, Spef1, Spin1, Spint1, Spint4, Spire1, Spire2, Spmap1, Spns1, Sppl3, Spred1, Spred2, Spry2, Spry4, Spryd4, Spsb2, Spsb4, Srarp, Src, Srcin1,
Srd5a2, Srgap3, Srgn, Srms, Srrm2, Srrm3, Srrt, Srsf12, Srsf3, Ss18, Ssmem1, Ssr2, St14, St3gal4, St6gal1, St8sia1, Stac2, Stag1, Stam, Stambpl1, Stat1, Stat4, Steap2, Stk35, Stk38,
Stk38l, Stk39, Stk40, Stmn1, Stmn2, Stoml1, Strip1, Stx3, Styxl2, Sugt1, Sulf2, Sult1a1, Sumo1, Sumo3, Supt6, Susd2, Susd6, Svs3b, Swt1, Syncrip, Synj2, Synj2bp, Synm, Sypl2, Syt17,
Syt3, T, Taar2, Taar5, Taar6, Taar8b, Tac4, Tacc2, Tada2a, Taf5l, Taf8, Tal2, Tango2, Tas1r1, Tatdn2, Tbc1d1, Tbc1d10b, Tbc1d13, Tbc1d24, Tbc1d25, Tbc1d9, Tbl1x, Tbl1xr1, Tbx3, Tbx4,
Tbxas1, Tcap, Tcea1, Tcea3, Tcerg1, Tcf20, Tcf3, Tcf4, Tcf7l2, Tcim, Tcl1, Tcp11, Tcta, Tcte2, Tdg, Tdp2, Tdrd12, Tdrd3, Tead1, Tead3, Tead4, Tecr, Tecta, Tefm, Tenm4,
Tent2, Tent5b, Tesk2, Tesl2, Tex14, Tex2, Tex21, Tex264, Tex36, Tex56, Tfap2a, Tfap2c, Tfb1m, Tfcp2l1, Tfdp1, Tfe3, Tgfa, Tgfbi, Tgfbr3, Tgm1, Tgm2, Tgoln1, Tgoln2, Thap2, Thbs2,
Them4, Them7, Thsd4, Thumpd3, Ticrr, Tigar, Tigd4, Timd4, Timm10, Timm21, Timp1, Timp4, Tiparp, Tjp3, Tlcd5, Tle3, Tle4, Tle6, Tlk1, Tlnrd1, Tlr3, Tlx1, Tm2d2, Tm7sf3, Tm9sf4,
Tmbim1, Tmc7, Tmcc3, Tmco6, Tmed1, Tmed8, Tmeff1, Tmem106a, Tmem109, Tmem11, Tmem125, Tmem135, Tmem139, Tmem140, Tmem165, Tmem170, Tmem181a, Tmem19, Tmem192, Tmem209, Tmem253, Tmem35a, Tmem39a, Tmem40, Tmem51,
Tmem60, Tmem63a, Tmem70, Tmem87b, Tmod3, Tmprss11a, Tmprss12, Tmprss5, Tmsb10, Tmsb4x, Tnf, Tnfaip8l2, Tnfrsf10b, Tnfrsf13c, Tnfrsf18, Tnfrsf19, Tnfrsf1b, Tnfsf12, Tnfsfm13, Tnip1, Tnip3, Tnk2, Tnrc6b, Tns3, Tom1,
Tomm34, Tomm40, Tomm40l, Top2a, Top3a, Top3b, Tor1aip2, Tor3a, Tpd52, Tph2, Tpm1, Tpm3, Tpm4, Tprkb, TPTE2, Traf3ip2, Traf7, Trak1, Trappc11, Trcg1, Trem2, Trerf1, Trh, Trib2, Trim13,
Trim2, Trim25, Trim26, Trim36, Trim44, Trim62, Trim71, Trim8, Trip6, Trit1, Trmt1l, Trmt2a, Trmt61a, Trp53, Trp53bp1, Trp53i11, Trp53inp1, Trp63, Trp73, Trpd52l3, Trpm1, Tshz2, Tspan15, Tspan17, Tspan32,
Tspan9, Ttc23, Ttc39b, Ttc39c, Ttc9b, Ttf1, Ttll3, Ttll6, Ttn, Ttyh1, Tuba1a, Tuba4a, Tubb2b, Tubb3, Tubb4b, Tulp2, Tvp23b, Twf2, Twsg1, Txlna, Txlng, Txndc5, Txnrd1, Tyro3, U2surp,
Uaca, Uba2, Uba3, Ubald2, Ubap2, Ubd, Ube2d3, Ube2e1, Ube2k, Ube2o, Ube2s, Ube2v2, Ubl3, Ubl7, Ubr5, Ubr7, Ubxn2a, Ubxn8, Uck2, Ucma, Ucp2, Ufm1, Ugcg, Uggt1, Uhrf1,
Uhrf2, Ulk1, Unc13a, Unc5b, Ung, Upk1a, Upk3b, Upp1, Upp2, Uqcr10, Uqcrh, Urah, Urgcp, Urm1, Ush1g, Usp22, Usp28, Usp46, Usp48, Usp49, Usp5, Usp6nl, Utf1, Utp18, Utp4,
Utrn, Uts2r, Uxs1, Vangl1, Vapa, Vars2, Vav3, Vbp1, Vcan, Vcpip1, Vdac1, Vdac3, Vegfc, Vezf1, Vgll4, Vhl, Vill, Vim, Vit, Vkorc1, Vmn1r197, Vmn1r211, Vmn1r219, Vmn2r-ps54, Vpreb1a,
Vpreb3, Vps18, Vps36, Blm, Vps50, Vps54, Vrk1, Vrk3, Vrtn, Vwa3a, Vwc2, Wasf2, Wasf3, Washc1, Wdr1, Wdr27, Wdr47, Wdr5, Wdr55, Wdr82, Wee1, Wif1, Wls, Wnt16, Wnt5a, Wnt7b,
Wnt8a, Wrap53, Wrnip1, Wsb2, Wscd2, Wtap, Wwp1, X99384, Xirp2, Xkr5, Xkr9, Xpa, Xpnpep1, Xrcc5, Xrn2, Yars2, Ybx1, Ybx3, Yes1, Ypel2, Ypel4, Ypel5, Ywhab, Ywhag, Ywhaq,
Zbp1, Zbtb1, Zbtb12, Zbtb16, Zbtb17, Zbtb20, Zbtb32, Zbtb34, Zbtb39, Zbtb4, Zbtb40, Zbtb44, Zbtb45, Zbtb8a, Zc2hc1a, Zc3h11a, Zc3h12a, Zc3h3, Zc3hav1, Zc3hav1l, Zcchc10, Zcchc7, Zcchc8, Zcchc9, Zcrb1,
Zdhhc13, Zdhhc17, Zdhhc19, Zdhhc21, Zdhhc23, Zdhhc8, Zfand1, Zfand5, Zfas1, Zfc3h1, Zfhx2, Zfhx3, Zfp1, Zfp13, Zfp148, Zfp174, Zfp182, Zfp212, Zfp217, Zfp219, Zfp26, Zfp260, Zfp280b, Zfp280c, Zfp296,
Zfp317, Zfp35, Zfp36l1, Zfp36l2, Zfp385a, Zfp42, Zfp428, Zfp459, Zfp46, Zfp462, Zfp473, Zfp512, Zfp513, Zfp532, Zfp553, Zfp566, Zfp568, Zfp57, Zfp59, Zfp592, Zfp60, Zfp608, Zfp623, Zfp647, Zfp7,
Zfp704, Zfp706, Zfp710, Zfp715, Zfp74, Zfp740, Zfp819, Zfp82, Zfp866, Zfp869, Zfp93, Zfp935, Zfr, Zfr2, Zfyve28, Zic2, Zic3, Zic4, Zic5, Zkscan1, Zkscan17, Zmat5, Zmym1, Zmynd8, Znf41-ps,
Zng1, Znhit3, Znrd2, Zp3, Zranb3, Sp2, Zscan10, Zscan22, Zscan5b, Zswim1, Zw10, Zyg11b, Zzz3
